Organism: Homo sapiens
Source: Probes & Drugs

Targets (11):
- RORC (RAR related orphan receptor C): biochemical pActivity 4.45
- TP53 (tumor protein p53): biochemical pActivity 4.95
- PKM (pyruvate kinase M1/2): biochemical pActivity 4.95
- AMPC: biochemical pActivity 4.4
- NFKB1 (nuclear factor kappa B subunit 1): biochemical pActivity 5.91
- NPC1 (NPC intracellular cholesterol transporter 1): biochemical pActivity 5.55
- NFKB2 (nuclear factor kappa B subunit 2): biochemical pActivity 5.91
- RAB9A (RAB9A, member RAS oncogene family): biochemical pActivity 5.8
- PHKA2 (phosphorylase kinase regulatory subunit alpha 2): biochemical pActivity 4.85
- RELA (RELA proto-oncogene, NF-kB subunit): biochemical pActivity 5.91
- SMN1 (survival of motor neuron 1, telomeric): biochemical pActivity 4.9

Compound: Aβ42 agonist-1
